GO term: positive regulation of viral budding via host ESCRT complex
Species: Bos taurus
Database: Gene Ontology annotations
Description: Any process that activates or increases the frequency, rate or extent of viral budding via host ESCRT complex.
Identifier: GO:1903774
Synonyms: up regulation of viral budding via host ESCRT complex; up-regulation of viral budding via host ESCRT complex; upregulation of viral budding via host ESCRT complex
Parent terms: is a regulation of viral budding via host ESCRT complex; is a positive regulation of viral life cycle
Regulates: positively regulates viral budding via host ESCRT complex
Aspect: biological process
Evidence codes: IEA electronic annotation

Genes annotated directly (3):
- LOC786363 (tumor susceptibility gene 101 protein): involved in, IEA
- VPS37B (VPS37B subunit of ESCRT-I): involved in, IEA
- VPS4A (vacuolar protein sorting 4 homolog A): involved in, IEA
